Organism: Caenorhabditis elegans
Source: Gene Ontology annotations
Aspect: molecular function
Evidence codes: IDA direct assay

Genes annotated directly (1):
- exp-1: enables, IDA PMID:14555952

Further genes annotated to more specific terms (9):
- lgc-38
- gbb-1
- gbb-2
- lgc-43 (Neurotransmitter-gated ion-channel ligand-binding domain-containing protein)
- lgc-35
- lgc-34 (Neurotransmitter-gated ion-channel ligand-binding domain-containing protein)
- lgc-36 (Ligand-Gated ion Channel)
- lgc-37 (Ligand-Gated ion Channel)
- gab-1

GO term: GABA receptor activity
Combining with gamma-aminobutyric acid (GABA), and transmitting the signal from one side of the membrane to the other to initiate a change in cell activity. (GABA, 4-aminobutyrate) is an amino acid which acts as a neurotransmitter in some organisms.
Identifier: GO:0016917
Synonyms: 4-aminobutanoate receptor activity; 4-aminobutyrate receptor activity; GABA binding; gamma-aminobutyrate binding; gamma-aminobutyric acid binding; gamma-aminobutyric acid receptor activity
Parent terms: is a transmembrane signaling receptor activity
Child terms with annotated genes: GABA-A receptor activity (8); G protein-coupled GABA receptor activity (2)
